Organism: Homo sapiens
Source: ChEA3 tissue library, brain
Content: genes co-expressed with the factor in samples of this tissue

Co-expressed genes (300):
CARNS1, ABCA2, CDK18, MOG, LMTK1, CNP, SEPTIN4, HAPLN2, SUN2, BIN1, PRR18, PLEKHB1, PLXNB3, CERCAM, GPRC5B, DAAM2, NDRG1, PLEKHH1, TF, CNDP1, FA2H, APLP1, LGI3, MAG, TTYH2,
ARHGAP23, TMEM63A, TMEM235, GPIHBP1, TP53INP2, SOX10, TPPP, PTGDS, IGSF8, CSRP1, TUBB4A, CRYAB, PADI2, DBNDD2, OPALIN, GJC2, PAQR6, SEMA3B, PHLDB1, MBP, DNAJB2, GPR37, COBL, TMEM151A, CMTM5,
SEPTIN8, BOK, APOD, FGF1, CLDND1, SELENOP, NDRG2, SRCIN1, MAP6D1, WBP2, ABTB1, HID1, QDPR, CTSF, NIPAL3, HR, HSPA2, RAPGEF3, ADORA1, MINK1, PDIA2, TOM1L2, ERMN, ROGDI, APBB1,
ARHGEF37, FAIM2, ITPK1, HDAC11, HIP1R, MAN2A2, KCNJ10, EFHD1, TMCC2, MAPK8IP3, ZCCHC24, SHISA4, TNS2, TMEM278, SIRT2, TMEM144, CBX7, COL9A2, TSC22D4, PPP1R16B, SEC14L5, CNTN2, INF2, MYO15B, BCAS1,
LHPP, FOXO4, FAM107A, DYSF, GLDN, SIRPA, LCNL1, NCDN, ITPKB, KCNJ9, SLC6A1, ENPP2, SLC5A11, ZBTB47, MAL, SLC22A17, HHATL, CAPN3, HCN2, RGS11, IQSEC3, MOBP, CAMTA2, SH3GLB2, TPCN1,
SPOCK1, ALDOC, PLP1, GSN, CLDN11, CNTNAP1, RGCC, GAS7, KLC2, GNG7, ARRDC2, SYNGR1, PHYHIP, MAPK8IP1, GRIN2C, LYNX1, FKBP8, PACSIN1, THRA, KIFC2, SLC12A5, RNASE1, MT-ND2, RHOB, MAP4,
KNDC1, ADAM11, MTURN, RP5-1187M17.10, IPO13, NPTX1, MCF2L, TNK2, SCN1B, PDK4, SSH3, DMTN, KCNAB2, ADAP1, SPRYD3, SLC6A17, NFIX, ATP1A1, CDC42EP1, FAM131B, CLSTN1, FEZ1, SLC17A7, PPP2R5B, STX1B,
SEMA3G, KIF1A, RAP1GAP, ITM2C, SEMA4D, RTKN, RPH3A, LPAR1, PXK, PPFIA4, AGT, MT-ND4L, SCAMP5, SLC8A2, B3GAT1, RASGRF1, CPLX2, AIFM3, PTK2B, PLCH2, GNAO1, DNM1, CNTNAP4, STXBP1, TEF,
MGLL, CLIP3, IQSEC1, PKD1, KIF5A, PRKCZ, GABBR1, ACO2, S100B, TMEM59L, CHRD, HSPB8, PPP2R2C, BRSK1, OGDHL, ENO2, FBXO41, NR1D1, CAMK2B, DPP7, CYP27A1, MYH14, ATP1A3, MTSS2, TLE5,
FBXL16, CAMKK2, KIF1C, GABRD, UNC5A, TMEM151B, ATP6V1G2, GRK2, KLK6, ZER1, DGKZ, OMG, SNCB, KLF9, MAPK8IP2, RNF220, ZBTB4, NDRG4, AJM1, PRRT2, UGT8, PLEKHG3, ACAP3, IQSEC2, SLC6A7,
EEF1A2, GDI1, SPNS2, EVI5L, YPEL3, SNPH, KIAA0513, MEF2D, SPOCK2, PIP5K1C, ARHGEF4, SYN1, JPH3, ATP1B2, MT-ND1, JADE2, JPH4, ASPHD1, CLSTN3, MLLT6, ASPNAT, TPRN, SGK1, NACAD, ATP1A2,
SEPTIN5, BCL2L2, GOLGA7B, AC255361.1, RUSC2, TLE2, ABHD8, LMAN1L, SH3GL2, CYP2J2, ELMO1, ANKH, TNFSF12, SLCO1A2, PLEKHM2, SLC25A23, ATP6V0E2, KCNK1, NAPA, GALNT15, PKP4, TOLLIP, PNPLA6, KCNC3, PRRT1

Transcription factor: MYRF (myelin regulatory factor)
